Organism: Macaca mulatta
Source: Gene Ontology annotations
Aspect: biological process
Evidence codes: IBA biological aspect of ancestor; IEA electronic annotation; ISS sequence or structural similarity

Genes annotated directly (3):
- BPI (bactericidal permeability increasing protein): involved in, IBA
- GAS6 (growth arrest specific 6): involved in, IEA; ISS
- IL10 (interleukin 10): involved in, IEA; ISS

Genes annotated directly: involved in, IEA (27):
- ARRB1 (arrestin beta 1)
- ARRB2 (arrestin beta 2)
- C1QTNF3 (C1q and TNF related 3)
- C5AR2 (complement C5a receptor 2)
- ELF4 (E74 like ETS transcription factor 4)
- FOXJ1 (forkhead box J1)
- GBA1 (glucosylceramidase beta 1)
- GHSR (growth hormone secretagogue receptor)
- HAVCR2 (hepatitis A virus cellular receptor 2)
- IL27RA (interleukin 27 receptor subunit alpha)
- IRAK3 (interleukin 1 receptor associated kinase 3)
- NCKAP1L (NCK associated protein 1 like)
- NLRC3 (NLR family CARD domain containing 3)
- NLRP12 (NLR family pyrin domain containing 12)
- NMB (neuromedin B)
- NMBR (neuromedin B receptor)
- NR1H4 (nuclear receptor subfamily 1 group H member 4)
- ORM1 (orosomucoid 1)
- PTPN22 (protein tyrosine phosphatase non-receptor type 22)
- PTPN6 (protein tyrosine phosphatase non-receptor type 6)
- SLAMF1 (signaling lymphocytic activation molecule family member 1)
- SOCS5 (suppressor of cytokine signaling 5)
- SYT11 (synaptotagmin 11)
- TLR4 (toll like receptor 4)
- TNF (tumor necrosis factor)
- TNFAIP3 (TNF alpha induced protein 3)
- ZC3H12A (zinc finger CCCH-type containing 12A)

GO term: negative regulation of interleukin-6 production
Any process that stops, prevents, or reduces the frequency, rate, or extent of interleukin-6 production.
Identifier: GO:0032715
Synonyms: down regulation of interleukin-6 production; down-regulation of interleukin-6 production; downregulation of interleukin-6 production; negative regulation of IL-6 production
Parent terms: is a negative regulation of cytokine production; is a regulation of interleukin-6 production
Regulates: negatively regulates interleukin-6 production
